# Immune_Allen10_81genes

Organism: Homo sapiens
Source: GeneSigDB
Tissue: Immune
Study organism: Human
Platform: affy_U133Plus2
Source paper: PMID 20220088, SuppTable31

SuppTable 3. LCH Lesion CD3 vs Control Tonsil CD3 Array Results (L-CD3/Tonsil-CD3) Langerhans cell histiocytosis (LCH) is a rare disease characterized by heterogeneous lesions containing CD207+ Langerhans cells (LCs) and lymphocytes that can arise in almost any tissue and cause significant morbidity and mortality. After decades of research, the cause of LCH remains speculative. Results from this study support a model of LCH pathogenesis in which lesions do not arise from epidermal LCs but from accumulation of bone marrow-derived immature myeloid dendritic cells that recruit activated lymphocytes. 

Genes (61):
- KSR2 (kinase suppressor of ras 2)
- CHI3L2 (chitinase 3 like 2)
- CHGB (chromogranin B)
- ALDH5A1 (aldehyde dehydrogenase 5 family member A1)
- CD40LG (CD40 ligand)
- CDK5R1 (cyclin dependent kinase 5 regulatory subunit 1)
- DBH-AS1 (DBH antisense RNA 1)
- PAWR (pro-apoptotic WT1 regulator)
- FAM43A (family with sequence similarity 43 member A)
- NFIA (nuclear factor I A)
- TRIM32 (tripartite motif containing 32)
- IL17A (interleukin 17A)
- TSHR (thyroid stimulating hormone receptor)
- CDKL2 (cyclin dependent kinase like 2)
- CNKSR3 (CNKSR family member 3)
- DCBLD1 (discoidin, CUB and LCCL domain containing 1)
- CAV1 (caveolin 1)
- IL21 (interleukin 21)
- ST8SIA1 (ST8 alpha-N-acetyl-neuraminide alpha-2,8-sialyltransferase 1)
- ELAPOR1 (endosome-lysosome associated apoptosis and autophagy regulator 1)
- KIAA1671 (KIAA1671)
- POU2AF1 (POU class 2 homeobox associating factor 1)
- TOX2 (TOX high mobility group box family member 2)
- GNG4 (G protein subunit gamma 4)
- NFATC1 (nuclear factor of activated T cells 1)
- PVALB (parvalbumin)
- SLC9A9 (solute carrier family 9 member A9)
- ANKRD55 (ankyrin repeat domain 55)
- PEG10 (paternally expressed 10)
- ERICH5 (glutamate rich 5)
- TJP2 (tight junction protein 2)
- RAI2 (retinoic acid induced 2)
- COL6A3 (collagen type VI alpha 3 chain)
- TVP23C (trans-golgi network vesicle protein 23 homolog C)
- WWOX (WW domain containing oxidoreductase)
- CXCR5 (C-X-C motif chemokine receptor 5)
- NTRK3 (neurotrophic receptor tyrosine kinase 3)
- FZD3 (frizzled class receptor 3)
- AC062028.1
- CR2 (complement C3d receptor 2)
- CDH2 (cadherin 2)
- CXCL13 (C-X-C motif chemokine ligand 13)
- PTPN14 (protein tyrosine phosphatase non-receptor type 14)
- KCNK5 (potassium two pore domain channel subfamily K member 5)
- MTUS1 (microtubule associated scaffold protein 1)
- ATP5IF1 (ATP synthase inhibitory factor subunit 1)
- HEY1 (hes related family bHLH transcription factor with YRPW motif 1)
- HAL (histidine ammonia-lyase)
- CD200 (CD200 molecule)
- PLXDC1 (plexin domain containing 1)
- MS4A1 (membrane spanning 4-domains A1)
- TEAD1 (TEA domain transcription factor 1)
- CNIH3 (cornichon family AMPA receptor auxiliary protein 3)
- SMAD1 (SMAD family member 1)
- HEYL (hes related family bHLH transcription factor with YRPW motif like)
- PHEX (phosphate regulating endopeptidase X-linked)
- GFOD1 (Gfo/Idh/MocA-like oxidoreductase domain containing 1)
- TSPAN12 (tetraspanin 12)
- IGHM (immunoglobulin heavy constant mu)
- NCKAP1 (NCK associated protein 1)
- CEP128 (centrosomal protein 128)
